Transcriptional Regulation By RUNX1
Homo sapiens, Enrichr library Reactome Pathways 2024

Set type: genes taking part in a curated pathway
Resource: https://reactome.org/download-data

Genes (202):
ABL1, ACTL6A, ACTL6B, ADRM1, AGO1, AGO2, AGO3, AGO4, ARID1A, ARID1B, ARID2, ASH2L, AUTS2, AXIN1, BLK, BMI1, CBFB, CBX2, CBX4, CBX6, CBX8, CCND1, CCND2, CCND3, CCNH,
CDK6, CDK7, CLDN5, CR1, CREBBP, CSF2 GENE, CSNK2A1, CSNK2A2, CSNK2B, CTLA4, CTSK, CTSL, CTSV, DPY30, ELF1, ELF2, EP300, ESR1, FOXP3, GATA1, GATA2, GATA3, GP1BA, GPAM, H19,
H2AB1, H2AC14, H2AC18, H2AC20, H2AC4, H2AC6, H2AC7, H2AJ, H2AX, H2AZ2, H2BC1, H2BC11, H2BC12, H2BC12L, H2BC13, H2BC14, H2BC15, H2BC17, H2BC21, H2BC26, H2BC3, H2BC4, H2BC5, H2BC9, H3-3A,
H3C15, H3C8, H4C1, HDAC1, HIPK2, IFNG, IL2, IL2RA, IL3, ITCH, ITGA2B, KAT2B, KCTD6, KMT2A, KMT2B, KMT2C, KMT2D, LDB1, LGALS3, LIFR, LMO1, LMO2, MIR106A, MIR17, MIR18A,
MIR20A, MIR215, MIR27A, MIR302B, MIR378A, MIR675, MNAT1, MOV10, MYB, MYL9, NFATC2, NFE2, NR4A3, OCLN, PAX5, PBRM1, PCGF5, PF4, PHC1, PHC2, PHC3, PML, PRKCB, PRKCQ, PRMT1,
PRMT6, PSMA1, PSMA2, PSMA3, PSMA4, PSMA5, PSMA6, PSMA7, PSMB1, PSMB2, PSMB3, PSMB4, PSMB5, PSMB6, PSMB7, PSMC1, PSMC2, PSMC3, PSMC4, PSMC5, PSMC6, PSMD1, PSMD11, PSMD12, PSMD13,
PSMD14, PSMD2, PSMD3, PSMD6, PSMD7, PSMD8, PTPN11, RBBP5, RING1, RNF2, RPS27A, RSPO3, RUNX1, RUNX2, RYBP, SCMH1, SEM1, SERPINB13, SETD1A, SETD1B, SIN3A, SIN3B, SMARCA2, SMARCA4, SMARCB1,
SMARCC1, SMARCC2, SMARCD1, SMARCD2, SMARCD3, SMARCE1, SOCS3, SOCS4, SPI1, SRC, TAL1, TCF12, TCF3, THBS1, TJP1, TNFRSF18, TNRC6A, TNRC6B, TNRC6C, TP73, UBA52, UBB, UBC, WDR5, YAF2,
YAP1, ZFPM1
